Golgi calcium ion transport (GO:0032472)
Homo sapiens, miEAA, GO Annotations indirect mature

microRNAs (6):
hsa-miR-26b-5p, hsa-miR-17-5p, hsa-let-7a-5p, hsa-let-7c-5p, hsa-miR-18a-3p, hsa-miR-769-5p
